GO term: spindle matrix
Species: Macaca mulatta
Database: Gene Ontology annotations
Description: A proteinaceous, nuclear-derived structure that embeds the microtubule spindle apparatus from pole to pole in a microtubule-independent manner during mitosis.
Identifier: GO:1990047
Parent terms: is a cellular anatomical structure; part of cytoskeleton
Aspect: cellular component
Evidence codes: IBA biological aspect of ancestor; IEA electronic annotation

Genes annotated directly (1):
- ZNF207 (zinc finger protein 207): located in, IEA | is active in, IBA
